Organism: Canis lupus familiaris
Source: Gene Ontology annotations
Aspect: biological process
Evidence codes: IBA biological aspect of ancestor; IEA electronic annotation; ISS sequence or structural similarity

Genes annotated directly (1):
- PODXL (podocalyxin like): involved in, IEA; ISS

Genes annotated directly: involved in, IEA (16):
- ADAM10 (ADAM metallopeptidase domain 10)
- ERBB3 (erb-b2 receptor tyrosine kinase 3)
- EPHA4 (EPH receptor A4)
- DUSP22 (dual specificity phosphatase 22)
- FBLN1 (fibulin 1)
- RASA1 (RAS p21 protein activator 1)
- EPHB2 (EPH receptor B2)
- PLXNB2 (plexin B2)
- RND1 (Rho family GTPase 1)
- CDH13 (cadherin 13)
- MIA3 (MIA SH3 domain ER export factor 3)
- DUSP1 (dual specificity phosphatase 1)
- ANGPT1 (angiopoietin 1)
- DACT2 (dishevelled binding antagonist of beta catenin 2)
- PLXNB3 (plexin B3)
- DSCAM

Genes annotated directly: involved in, IBA; IEA (4):
- PLXNB1 (plexin B1)
- KNG1 (kininogen 1)
- PLXND1 (plexin D1)
- PLXNC1 (plexin C1)

Further genes annotated to more specific terms (122):
A0A8I3RXZ7, ADAM15, ADAMTS18, ADTRP, AJAP1, AKNA, ALOX12, ANXA1, AP1AR, APOA1, ARG1, ASCL2, ASS1, B4GALNT2, BMP4, BTLA, CAPN2, CASK, CBL, CCL21, CCL28, CD274, CD69, CD80, CD86,
CD9, CDH1, CEBPB, CORO1C, CRTAM, CSK, CTLA4, CTSG, CUL5, CXCL12, DAPL1, DLC1, DMTN, DUSP3, EPHA2, FAM107A, FGL1, FOXJ1, FOXP3, FZD4, GBP1, GLI3, GLMN, GTPBP4, HAVCR2,
HMGB1, HOXA7, IHH, IL1RN, IL2, IL4I1, IRF1, ITGB1BP1, JAG1, JAK3, JAM3, LAG3, LAX1, LGALS3, LGALS9, LOC106559612, LOC119875990, LOC484314, LOC607055, LOXL3, MAD2L2, MAPK7, MYADM, MYOC, NEXMIF,
NF2, NOTCH1, PAG1, PDCD1LG2, PHLDB2, PLA2G2D, PLA2G2F, PLA2G5, PLET1, PRKAR1A, PRKCD, PRNP, PTEN, PTPN22, PTPRC, RC3H1, RC3H2, RCC2, RGCC, RNF7, SDC4, SEMA3E, SERPINE1, SH2B3, SMAD7,
SOCS5, SPI1, SPOCK1, SPRY4, STAT5A, TACSTD2, TBX21, TGFB1, THBS1, TIGIT, TIPE2, TMEM131L, TMX1, TNFRSF14, TNFRSF21, TRPV4, VSIG4, VSIR, VTCN1, WNK1, WNT1, ZBTB7B

GO term: negative regulation of cell adhesion
Any process that stops, prevents, or reduces the frequency, rate or extent of cell adhesion.
Identifier: GO:0007162
Synonyms: down regulation of cell adhesion; down-regulation of cell adhesion; downregulation of cell adhesion
Parent terms: is a regulation of cell adhesion; is a negative regulation of cellular process
Regulates: negatively regulates cell adhesion
Child terms with annotated genes: negative regulation of cell adhesion involved in substrate-bound cell migration (1); negative regulation of cell-substrate adhesion (32); negative regulation of cell-cell adhesion (95); negative regulation of cell adhesion mediated by integrin (5)
